microRNA: hsa-miR-1-3p (part 1 of 4)
Species: Homo sapiens
Database: DIANA-TarBase v9

Targets supported by AGO-IP (8):
- CA8 (carbonic anhydrase 8 (inactive))
- CDR2L (cerebellar degeneration related protein 2 like)
- DYNLL1 (dynein light chain LC8-type 1)
- ERH (ERH mRNA splicing and mitosis factor)
- POLR1E (RNA polymerase I subunit E)
- SLC29A3 (solute carrier family 29 member 3)
- TMEM230 (transmembrane protein 230)
- TUBE1 (tubulin epsilon 1)

Targets supported by AGO-IP, HITS-CLIP (2):
- MCTS1 (MCTS1 re-initiation and release factor)
- SH3GL3 (SH3 domain containing GRB2 like 3, endophilin A3)

Targets supported by AGO-IP, HITS-CLIP, Luciferase Reporter Assay, Microarrays, Other, PAR-CLIP (1):
TMSB4X

Targets supported by AGO-IP, HITS-CLIP, Luciferase Reporter Assay, Microarrays, PAR-CLIP, RNA-Seq, RPF-Seq, Western Blot, pSILAC, qPCR (1):
TAGLN2

Targets supported by AGO-IP, HITS-CLIP, Luciferase Reporter Assay, Microarrays, RNA-Seq, RPF-Seq (1):
- GJA1 (gap junction protein alpha 1)

Targets supported by AGO-IP, HITS-CLIP, Microarrays, PAR-CLIP, RNA-Seq, RPF-Seq (1):
H3-3B

Targets supported by AGO-IP, HITS-CLIP, Microarrays, PAR-CLIP, RNA-Seq, RPF-Seq, pSILAC (2):
- ADAR (adenosine deaminase RNA specific)
- SRSF9 (serine and arginine rich splicing factor 9)

Targets supported by AGO-IP, HITS-CLIP, Microarrays, RNA-Seq (1):
- UBE2J1 (ubiquitin conjugating enzyme E2 J1)

Targets supported by AGO-IP, HITS-CLIP, Microarrays, RNA-Seq, RPF-Seq (5):
TXN, NDRG3, SRXN1, POLR2K, TMEM106C

Targets supported by AGO-IP, HITS-CLIP, Microarrays, RNA-Seq, RPF-Seq, pSILAC (1):
- ANXA2 (annexin A2)

Targets supported by AGO-IP, HITS-CLIP, RNA-Seq, RPF-Seq, pSILAC (1):
VMP1

Targets supported by AGO-IP, HITS-CLIP, RPF-Seq (1):
ID4

Targets supported by AGO-IP, Luciferase Reporter Assay, Microarrays, RNA-Seq, RPF-Seq, pSILAC (1):
- PGD (phosphogluconate dehydrogenase)

Targets supported by AGO-IP, Microarrays (1):
DNAAF3

Targets supported by AGO-IP, Microarrays, PAR-CLIP, RNA-Seq, RPF-Seq (1):
- E2F5 (E2F transcription factor 5)

Targets supported by AGO-IP, Microarrays, PAR-CLIP, RNA-Seq, RPF-Seq, pSILAC (1):
HACD2

Targets supported by AGO-IP, Microarrays, RNA-Seq (2):
TWF1 SLC25A30

Targets supported by AGO-IP, Microarrays, RNA-Seq, RPF-Seq (5):
MED28, UNC119B, MEA1, RABEPK, PGM2

Targets supported by AGO-IP, Microarrays, RNA-Seq, RPF-Seq, pSILAC (3):
- OSTF1 (osteoclast stimulating factor 1)
- PFDN1 (prefoldin subunit 1)
- PSMG1 (proteasome assembly chaperone 1)

Targets supported by AGO-IP, Microarrays, RPF-Seq, pSILAC (1):
- MTX1 (metaxin 1)

Targets supported by AGO-IP, PAR-CLIP (1):
BSCL2

Targets supported by AGO-IP, PAR-CLIP, RNA-Seq, RPF-Seq (1):
- NDUFAF4 (NADH:ubiquinone oxidoreductase complex assembly factor 4)

Targets supported by AGO-IP, PAR-CLIP, RPF-Seq (1):
- RAB4A (RAB4A, member RAS oncogene family)

Targets supported by AGO-IP, RNA-Seq, RPF-Seq (6):
- COA1 (cytochrome c oxidase assembly factor 1)
- DDX55 (DEAD-box helicase 55)
- LDLRAD3 (low density lipoprotein receptor class A domain containing 3)
- NSMCE4A (NSE4A component of SMC5/6 complex)
- RBBP4 (RB binding protein 4, chromatin remodeling factor)
- SFRP1 (secreted frizzled related protein 1)

Targets supported by AGO-IP, RNA-Seq, RPF-Seq, pSILAC (1):
DDT

Targets supported by AGO-IP, RNA-Seq, pSILAC (1):
ARMC10

Targets supported by AGO-IP, RPF-Seq (4):
- EIF2D (eukaryotic translation initiation factor 2D)
- RPL22L1 (ribosomal protein L22 like 1)
- SDHC (succinate dehydrogenase complex subunit C)
- YIF1B (Yip1 interacting factor homolog B, membrane trafficking protein)

Targets supported by HITS-CLIP (1354):
RPS29 PRKCG CREB3 PDS5B CNNM2 EIF5 B3GALT1 YTHDF3 SMURF2 GPRIN3 TLL2 PCF11 WASF3 GABRA4 DNM2 HOXA5 DIRAS2 ROBO4 BNIP2 CALCOCO1 PCDH19 SCRN1 ADAM10 MISO1 MTHFD1
ZFR SLC40A1 PGR EIF3L ENSG00000266086 ATM CNR1 SLC35F1 SALL1 GPRASP1 RYR2 PPP2R1A LAP3 LRRC24 KLHL26 PCDHA5 ARHGAP31 UTP14A MAPK6 GABRA2 LCA5 GAS1 SMU1 RORB SF3A3
DIP2B GRIN1 CCT7 CARF VPS39 TLE4 MRPL16 ENTPD6 TBCEL BTBD7 CAPN7 VPS13A ANK1 ARID1B ASTE1 SOX11 ZNF365 MYH9 NKTR CPNE6 LRRC7 CPED1 PRKRA EPHA4 CALCRL
RTRAF OGA PCDHA6 PHF3 SMOC2 LCORL SLX4IP ETS2 PPP1R10 KMT2D KDM2A VLDLR NOTCH1 DCAF5 STMN4 ESRRG COPB2 ENSG00000284952 FNIP1 SGIP1 TLN2 ORC4 ADCY8 KCNN2 ANKRD13C
ST8SIA2 YLPM1 CPLX2 RPS6 RAPGEF5 SLC25A23 PRR12 ZMYM4 FNIP2 COBLL1 CTNNA2 TMTC1 STAT4 IPPK TENT2 EIF2B4 SLC12A6 MATN3 CMTM8 TRHDE CHD9 GIT2 E2F7 KCNA3 MAN1C1
PHTF2 CNKSR2 ABCC9 ZNF143 WAC ACVR2A ACSL1 HDLBP ARL1 FKBP14 ENSG00000285238 POU2F1 MAPK8IP3 TGFBR3 MAU2 SPAG9 CFAP20 GPBP1 SMCR8 PVR ULK1 SLC4A7 CLPTM1 CAPN2 IGF1R
FGD6 CHL1 CTNND2 MAT2A ANK2 APPBP2 TUBB2A SIPA1L3 SAMD12 ZNHIT6 ERBIN SLITRK5 DCTN2 TNRC6B SBF2 EPHA3 EIF4G3 PLAG1 CREBBP EVI5 GIPC1 ZNF532 CAMK2B PLD2 MYO1D
EPHB1 LARP7 DDX21 TF MAPK10 SLC24A2 FLT4 PITPNB BAG3 KLHL22 DNM1L GPR12 GON4L PEAK1 NXF1 PIM2 MT-ND4 CCDC158 RFX3 FNDC1 CSNK1E ZZZ3 GAD1 DDX18 PLCB4
SCN8A B4GALT5 MAGI1 LPAR1 ATG2A NFIA SLC7A6 SYNGAP1 EMC1 CDKN2AIP UQCRC1 MAOA AOC3 ZBTB18 BRCC3 PRUNE2 TP53INP2 SOX10 FOXN2 IFTAP ITPRIPL2 ACO1 ZBTB5 SH3GLB1 SCN1B
ADCY2 IQSEC2 HHIP PSMD12 TNS1 TBC1D19 KPNB1 OCIAD1 SLC9A9 PRPF40A MEF2D PCDHA3 INPPL1 MCM3AP PIKFYVE ILK HECTD4 TM9SF2 NIPA2 CNKSR3 BZW1 VCPIP1 WDFY3 MYOM1 KPNA3
SLC9A1 ATIC ATG10 MYO18B FLCN GORASP2 HNRNPC ENSG00000276418 CREBRF FAT3 CUL3 ABCA2 PLXDC1 ZNF12 PPP4R4 SPTBN4 PREPL SLC4A10 OXR1 UPF3B MYT1L PPP2R5A RASAL2 FYN DNAJA1
GARNL3 TASOR2 KIDINS220 TMEM165 ARL4A RASIP1 CACNA1D MEX3B NUP155 PPM1E WASHC4 SF3B1 CERT1 WDR7 SPARC H3-3A ADGRV1 UBE4B GOLGA1 STX12 SMCHD1 MTUS1 ARF1 ASPA TNPO1
DMXL2 TTC39B DISP2 ENSG00000257767 SNRNP40 PLAA DTX3 ILF2 NMT2 HEXA PCDHAC2 PCLO ELMO1 NNT ZMYM2 CEMIP2 BACE1 SDK2 PAPSS1 MBLAC2 ZNF26 LGI2 LGI1 MRPS9 PXDNL
RAB1A ERAP1 ENSG00000285253 SNX25 RPS28 COG5 ABCG2 PGM1 EPAS1 CAPN15 COG3 POGZ TSG101 ABCE1 CEP104 PRRC2B PDHB ADAM23 NDOR1 BRAP ENSG00000288637 RELN TNXB OTUD7A RGS7BP
NPEPL1 TCERG1 ANKS1B PCDHA11 UBASH3B CYBRD1 HLA-DPA1 EPHB6 ZNF791 UNC5C KIF5A PLEKHH1 TRIM33 PKM KCNH7 ZHX3 LYPLA1 ETV1 RCAN2 C14orf132 NDUFAB1 STRAP PURA ENSG00000255330 MAP3K21
RASGEF1A LRP1B KCNRG MAPK4 OSBPL8 ERG TMEM47 TRAPPC8 SYT7 GRIK1 KCNMA1 FCGR3A PPTC7 FAM135B EEFSEC GABRB2 PCDHB9 POU3F2 PCDH8 RHEBL1 ZCCHC14 TMOD2 TCEAL4 FOXP2 ENSG00000264058
CCT2 UBE2QL1 PTPN5 METTL17 HSPA12A CAMSAP1 MED12L SLC8A2 RFX4 ELAPOR2 DLG3 IGSF3 PPP2R2B SRRT MYO6 PPARGC1B POLR1A ZDHHC15 MBNL3 NDUFA10 RFX7 GAB1 ZBTB26 RBM33 DFFA
COPS2 PIAS2 CCZ1 SYNJ1 SCN2A TSNAX-DISC1 RGL1 ADAM22 STAM CRYM MBNL1 MRPS28 TBK1 DLC1 RALA KNDC1 ENSG00000285901 GFRA2 AMPH AFDN NFE2L1 CLSTN2 ARAP2 SYNCRIP RAB28
ST6GAL2 AHCYL2 RSPO2 TXNDC11 GRIN2A RETREG1 SEMA4G CEP15 BRINP1 FLII VPS11 DNAJC12 TIMM50 TTN TUG1 CCNT2 PSD3 NFKBIB CACNG7 AFF3 ZC3H14 SSR3 EXT2 PMS1 SELENOT
CRTC1 SECISBP2L STT3B IAH1 CLIP3 NAA25 ATP5F1A RIC3 ZNF407 DYRK2 RBM12 BIRC2 PIM1 UGCG ZNF536 GUCY1A2 EIF2S3 PRDX3 NRIP1 PLXNB3 KCTD9 XRN2 FJX1 ENSG00000264324 ARHGAP1
BCORL1 ELAVL4 TBC1D10A MAPKBP1 GUCY1B1 KCNJ8 RTL8B TBX3 PKP2 ARHGAP32 SCAP KRT222 ZSWIM8 NPHP3-ACAD11 KCNQ2 SPATA13 PHYHD1 BDH1 MCTP1 CPT1B PPP2R2C PCSK2 USP13 BCL7A PTPRU
PCDHA4 MBNL2 RBFOX1 AK5 PHC3 ANXA1 CSMD3 DOCK7 FAM171A1 EHD3 TRAPPC9 HNRNPA2B1 ARHGEF12 MED13 B3GAT2 ST18 OXA1L GDPD1 ATP9B ATP6AP2 GET4 CLPX INO80 KIAA0408 PCDHA7
PPM1G CD320 GHITM ASPHD1 DCUN1D5 PRELP OBSCN AMY2B H6PD NECAB1 KIF3C BHLHE22 SERTAD3 RBM6 PWWP2A TIPARP ADAMTS1 VWA5A ZHX1 TSHZ2 PIGN TMEM248 PROX1 PCMTD2 MGAT4A
TTC3 DDAH2 NYAP2 OS9 FYRD1 SPPL2B NIPBL CSRNP3 KLHL24 ST8SIA4 POU3F4 FOXO1 TENM3 GOLIM4 KIF5C SLITRK2 DSP NMNAT2 SDAD1 PDZD8 DOP1A KDM5D MLLT10 PLOD2 DYSF
MOXD1 SLC7A14 ADSL DLG5 DPM1 DNAJC7 PARP8 OAS2 DOCK9 IRS2 CHKA ATF7IP DPP6 CORO2A CDH20 TAX1BP1 GRIA4 DCTN1 ITPRID2 GRIN2B FZD3 SCN2B RALGAPA1 HELZ CSPP1
ZBTB16 LRP4 MMAA MYCT1 VSTM2B NTRK2 AMER1 SLC35F3 GAS2L3 RSL24D1 ENSG00000203546 EVI5L CUL1 AMMECR1L TAS2R7 FLT1 TUBA4A RAE1 HEPH ACSL6 NEFM PRKCA ARAF NLGN4X USP9Y
CEP152 PTPN11 MPDZ ERP44 NRXN1 TNKS CHD5 WDR89 ZNF106 TMEM178A LARP1 LYSMD3 ARHGAP17 ENSG00000262526 CHMP1B RAB26 PTP4A2 MIDEAS C2orf81 BRF2 AMOT DHX8 MBD6 PKD1 YME1L1
ENSG00000258529 ENSG00000289694 GNS KIAA1755 IDE ENSG00000288698 NCOA7 HCN1 YWHAB MARCHF5 CNNM1 SARS1 RPL19 CELF1 LMAN1 RAB7A MARK2 CP CDC27 TESPA1 RIC1 PCDHGA5 SLC2A12 PCDHA13 MLYCD
TBPL1 NTNG1 ACSL5 RAB6B ZBTB1 TMEM168 LRRTM2 ENSG00000291303 WDR75 RAI1 NOVA1 LRRTM1 PTDSS2 PLXNA1 MIGA1 RARB PHF20 ZFHX4 OTX1 ICE1 ATRNL1 QTMAN ENSG00000259900 MAP3K5 POLG2
RPL31 PDE10A DPYSL3 SCD TJP1 ZFYVE26 FAM135A SEC14L1 PRDM2 PHF8 KCNA6 CREG2 CHERP AGPAT1 ARFGEF1 CPSF2 LMTK2 BRD1 ARMC1 PRPF31 SYT16 NAP1L3 NDUFS8 CDK13 COQ3
MARCHF8 ENSG00000282988 SHMT2 ARHGAP11A-SCG5 KDM6A CCDC71L CSMD1 LATS2 NDNF CARM1 WDR46 ENSG00000271741 LAMA4 SYN3 METAP1 DENND5A RASA1 USP9X XRCC5 PLEC TYROBP FBXL5 VPS37A LEF1 ATL1
TAF9B SLC24A4 GABPA PTCHD1 KMT2A TAOK3 TBR1 TARBP1 STX16-NPEPL1 HNRNPUL2-BSCL2 WDR26 TSTD2 COMP SMG8 DLX1 RBM24 AGO3 ARNT2 EPC2 PI4KB MCAT SLC17A6 PABPC4 REV3L SHROOM2
FAM13B ENSG00000285991 TULP4 NME2 WASL MT-ATP6 CLMN GSTO2 YES1 CNOT6L MICAL3 FLAD1 RAPGEF4 RAB6C FUT1 ATAD5 GHR USP15 DGUOK MMADHC NALCN ABCA3 GMEB1 MTCL2 THBS2
ITSN1 ZNF100 IBTK CADPS CAMK2A LIG4 SERF2 PRP4K THUMPD1 MDH1 CCDC110 CHGB SAMD4A ZNF280D SLC17A7 NAPA TFIP11 CEP350 LSM14A WRAP73 CELF2 PGM3 CCAR2 ZBTB39 RTCB
ADAMTS4 USP22 UBA1 JAK2 RMND5A RWDD2B AFG3L2 DCP2 LSS ZBTB44 FLRT1 MTF1 SMNDC1 KIAA1217 SYNM OLFM3 XRN1 LYST MYZAP THRB KIAA0319L TPTEP2-CSNK1E NID1 DAGLB PDE4D
RLIG1 CTCF PCDHA2 TBC1D12 SLC38A1 TUT7 PLEKHG1 RGMB SEMA6A TOR1AIP1 HAPSTR1 ACBD3 HERC1 FAM204A RASGRF2 MORC2 ERC2 SEPTIN3 TSC22D3 FAM161B KALRN ADSS2 MCTP2 NME1-NME2 ABAT
GREB1 CBLL1 FUT9 POLR2D ATP8A1 ENSG00000284431 MYRIP SIN3B YBX3 GABRD UQCRC2 CPE NUB1 FSTL5 ENSG00000249209 CAMK1D LINGO2 SRPK1 TRPC5 GABBR1 GRIA3 QRICH1 SLC39A11 PRRC2C PAFAH1B1
MIA3 SLC2A13 VPS13D GALNT2 HIVEP2 UBR3 TP53BP2 C11orf87 MYOM2 FRS2 ABI1 DNAJC6 BLTP1 FARSB CEP112 FAM234B SETD5 MYL9 MAP3K13 KSR1 SLIT2 TRIO USP31 SPAAR GBP2
TANC1 SETX SLITRK1 FAM171A2 GGT1 BACH2 TARS1 NLGN3 PRKAA2 PTPRT RNF14 MERTK TMEFF1 DNAJA3 LOC122539214 MSANTD3-TMEFF1 ZFYVE9 GLIS3 PRICKLE1 DHX57 SLC4A4 CADM3 TET2 ENPP5 PTCD3
ELP3 HEATR5B PCDHA9 SEPTIN4 TOPORS NT5C2 IPCEF1 TRIM46 ACADSB KANSL1L FAM168B FBXW4 ASPNAT MYLIP MAPK8IP1 ERMP1 CPSF6 VPS13B HECTD1 UBE3C UNC5D CPEB2 YIF1A USP7 MRPS30
PRDM16 CTR9 EIF2A CKAP5 PCDHA1 GABARAP MLEC ATP1A2 PCDHA12 PHF21A HPX RUSC1 SLCO1A2 SUPV3L1 NIPSNAP3B SLC1A1 PHF12 PRPF8 PGK1 NUFIP2 GFM1 PRPF18 ENSG00000260371 PGS1 ENSG00000285837
FRAS1 NOA1 GABBR2 KPNA4 KIF16B ACAD11 ATG2B PCNX2 GPCPD1 XIRP2 GLRA3 RPL7L1 RBM3 DDX28 DYNC1H1 MYH6 FGFR1 FMN2 SP4 EXOC8 CXXC4 ZFHX3 PSME4 PHF2 PPP1R15B
ENSG00000273734 GPR155 CDK8 FAT1 ASTN1 PAPPA2 ENSG00000270299 ZMPSTE24 AKAP6 TXLNA GRSF1 CNTN3 ENSG00000288894 RORA NDFIP2 FRY ADGRE5 ABCA10 PSMA3 WDR1 TOMM70 CNTNAP1 SOD1 LACC1 ZBED6
TRPC3 CLCN4 ASXL3 YJU2B ZNF644 RRAGD KDM7A ULK2 ECHDC1 DLD MKRN1 ZNF292 TSC22D2 TNPO3 PARM1 DTNB SMC5 CACNG3 UTP20 FAM221A ZEB2 SLC6A13 DGKE GPR158 ACER2
AMOTL2 GTF2A1 MATCAP1 SEMA6D HECW1 GARS1 SEC24A MMP24 ATXN2 RBM5 ENOX1 IQSEC1 NRXN3 NPTX2 MED24 LPIN1 LRP2 PYGO2 B3GNT9 TM6SF1 RNGTT COPA KHSRP PNRC2 MT-CO1
PRMT9 EPB41L3 FN3K RCBTB2 RET SYT4 CNTN1 COMMD3-BMI1 GCOM1 LMTK3 ARRDC1 CRABP1 RANBP6 NUP205 PRPF19 MAOB SPOCK2 PHIP EP300 RHOBTB2 BAG4 HTR2A PTGES2 CHD1 PITPNM2
TMEM8B CAMSAP2 SBNO1 EIF3I FGF14 PCDHAC1 RBM34 DDX49 PPP1R12A LRCH2 LIX1 PDZD2 SESN1 DMD PACSIN2 AMBRA1 SLC6A11 GAMT PCDHGA1 SUPT5H RASSF3 PPWD1 FUS SIK3 SELENOO
MCMBP STMN2 PCDH1 FAM193A ATG12 PTPN4 SLC2A3 SPATA6 PITPNC1 PDGFRB NRDC RBKS TRAP1 INTS3 PCDHA8 USP53 MAP2 PPP1R9A RTL8C UNC13C NR4A3 ARK2C PCDHGB6 NNAT CD164
SMARCA5 MS4A4A LEMD2 STXBP5L STX17 EP400 PAK5 NAA35 ZDHHC22 NEB HMBOX1 MACF1 CEP97 ENSG00000288520 SEH1L FNTB KPNA6 NEDD9 PDAP1 NR1D1 ZNF385B ENSG00000284292 SLC12A5 IPO11 MTMR7
CTSS ENSG00000289768 BPTF TMEM176B GTF3C2 CELF5 LUC7L3 TOGARAM1 USP24 MS4A7 C4B TSR1 ZKSCAN7 UQCRFS1 NPHP4 TPPP GARRE1 ARHGAP21 ENSG00000283321 NHS MYCBP2 BRINP3 MBTPS1 PPP6R3 HSPA13
INHBB UBAP2L APBA2 THSD7A ZNRF3 COL1A1 MGRN1 ACACA LRPPRC BCL2L12 CADM2 PBRM1 HUWE1 TRANK1 PAICS PHF20L1 SDHA CBL SAMD8 OPCML SLC12A8 ZZEF1 KIT BTBD8 RNF157
RSL1D1 JPH1 AP2B1 VAPA IQCJ-SCHIP1 TXNIP ARHGAP12 ATP5PO STAU1 VPS13C GNAO1 HSPB7 SSBP2 NDUFS1 HOOK3 SIRT3 EVL DLG1 TANC2 EIF2S1 ARHGEF10L ASXL1 PCDHGA2 ZBTB7A TTBK2
NIBAN1 GLUL ASH1L MR1 AGAP2 DYNC2H1 ADGRL1 KIF13A ENSG00000290315 MCF2L2 TRAPPC2L SEC24B PGM5 ZC3H15 DDX3X PIP5K1B DCX ABCB8 NUP133 MKRN2 ANKRD12 CARS1 RPH3A BCL11A INSM1
FOXN3 DIRAS1 BTBD10 RNF139 JAM2 PUM1 DIP2C POLR2F CPEB3 RASL10B FRAT1 CLASP1 GSK3B SNTG1 LONRF2 DDB1 RAB3C ACLY PCID2 ENSG00000285827 KAT6A MAN2A2 ENSG00000264187 LHFPL2 ARHGAP20
UNC13A FMN1 PAK1 MGA

Targets supported by HITS-CLIP, Luciferase Reporter Assay (4):
- HAND2 (heart and neural crest derivatives expressed 2)
- BMPR2 (bone morphogenetic protein receptor type 2)
- API5 (apoptosis inhibitor 5)
- LARP4 (La ribonucleoprotein 4)

Targets supported by HITS-CLIP, Luciferase Reporter Assay, Microarrays, PAR-CLIP, RNA-Seq, RPF-Seq, Western Blot, pSILAC, qPCR (1):
- PNP (purine nucleoside phosphorylase)

Targets supported by HITS-CLIP, Luciferase Reporter Assay, Microarrays, RNA-Seq, RPF-Seq, Western Blot (2):
- FN1 (fibronectin 1)
- LASP1 (LIM and SH3 protein 1)

Targets supported by HITS-CLIP, Luciferase Reporter Assay, Microarrays, RNA-Seq, RPF-Seq, pSILAC (2):
- CNN3 (calponin 3)
- GPD2 (glycerol-3-phosphate dehydrogenase 2)

Targets supported by HITS-CLIP, Luciferase Reporter Assay, Microarrays, pSILAC (1):
ATP6V1B2

Targets supported by HITS-CLIP, Luciferase Reporter Assay, PAR-CLIP (1):
KCNJ2

Targets supported by HITS-CLIP, Luciferase Reporter Assay, Western Blot (1):
- PIK3CA (phosphatidylinositol-4,5-bisphosphate 3-kinase catalytic subunit alpha)

Targets supported by HITS-CLIP, Microarrays (146):
- ACSL4 (acyl-CoA synthetase long chain family member 4)
- ALG9 (ALG9 alpha-1,2-mannosyltransferase)
- ANGEL2 (angel homolog 2)
- ANKRD29 (ankyrin repeat domain 29)
- AP3M1 (adaptor related protein complex 3 subunit mu 1)
- AQR (aquarius intron-binding spliceosomal factor)
- ARB2A (ARB2 cotranscriptional regulator A)
- ARID4A (AT-rich interaction domain 4A)
- ARMC8 (armadillo repeat containing 8)
- ARMH3 (armadillo like helical domain containing 3)
- ATXN1L (ataxin 1 like)
- AUH (AU RNA binding methylglutaconyl-CoA hydratase)
- BAZ2B (bromodomain adjacent to zinc finger domain 2B)
- BIRC6 (baculoviral IAP repeat containing 6)
- BRD7 (bromodomain containing 7)
- BTAF1 (B-TFIID TATA-box binding protein associated factor 1)
- C3 (complement C3)
- CDK1 (cyclin dependent kinase 1)
- CDON (cell adhesion associated, oncogene regulated)
- CHM (CHM Rab escort protein)
- CHURC1-FNTB (CHURC1-FNTB readthrough)
- COL15A1 (collagen type XV alpha 1 chain)
- CSPG4 (chondroitin sulfate proteoglycan 4)
- CUL2 (cullin 2)
- CYFIP2 (cytoplasmic FMR1 interacting protein 2)
- DEK (DEK proto-oncogene)
- DGKH (diacylglycerol kinase eta)
- DHTKD1 (dehydrogenase E1 and transketolase domain containing 1)
- DKK3 (dickkopf Wnt signaling pathway inhibitor 3)
- DMAP1 (DNA methyltransferase 1 associated protein 1)
- DMXL1 (Dmx like 1)
- DOCK4 (dedicator of cytokinesis 4)
- E2F3 (E2F transcription factor 3)
- ECPAS (Ecm29 proteasome adaptor and scaffold)
- EPB41L4B (erythrocyte membrane protein band 4.1 like 4B)
- EPM2AIP1 (EPM2A interacting protein 1)
- ERICH3 (glutamate rich 3)
- ERMN (ermin)
- FAM133A (family with sequence similarity 133 member A)
- FAM13C (family with sequence similarity 13 member C)
- FAM8A1 (family with sequence similarity 8 member A1)
- FAT4 (FAT atypical cadherin 4)
- FBXL4 (F-box and leucine rich repeat protein 4)
- FBXO38 (F-box protein 38)
- FHOD3 (formin homology 2 domain containing 3)
- FIG4 (FIG4 phosphoinositide 5-phosphatase)
- FKBP5 (FKBP prolyl isomerase 5)
- GNAQ (G protein subunit alpha q)
- GNPTAB (N-acetylglucosamine-1-phosphate transferase subunits alpha and beta)
- GPM6A (glycoprotein M6A)
- GUF1 (GTP binding elongation factor GUF1)
- H2AZ2 (H2A.Z variant histone 2)
- HACE1 (HECT domain and ankyrin repeat containing E3 ubiquitin protein ligase 1)
- HEATR5A (HEAT repeat containing 5A)
- HIGD1A (HIG1 hypoxia inducible domain family member 1A)
- HIPK3 (homeodomain interacting protein kinase 3)
- HPS3 (HPS3 biogenesis of lysosomal organelles complex 2 subunit 1)
- ICE2 (interactor of little elongation complex ELL subunit 2)
- INTS14 (integrator complex subunit 14)
- INTS8 (integrator complex subunit 8)
- INTU (inturned planar cell polarity protein)
- KIFC1 (kinesin family member C1)
- KLF4 (KLF transcription factor 4)
- KLHL42 (kelch like family member 42)
- KMT2E (lysine methyltransferase 2E (inactive))
- LGR5 (leucine rich repeat containing G protein-coupled receptor 5)
- LRCH1 (leucine rich repeats and calponin homology domain containing 1)
- LRRC49 (leucine rich repeat containing 49)
- LRRC8B (leucine rich repeat containing 8 VRAC subunit B)
- LTN1 (listerin E3 ubiquitin protein ligase 1)
- MAN2A1 (mannosidase alpha class 2A member 1)
- MAP7D2 (MAP7 domain containing 2)
- MAST4 (microtubule associated serine/threonine kinase family member 4)
- MCCC1 (methylcrotonyl-CoA carboxylase subunit 1)
- MIER3 (MIER family member 3)
- MIPEP (mitochondrial intermediate peptidase)
- MLLT3 (MLLT3 super elongation complex subunit)
- MPHOSPH9 (M-phase phosphoprotein 9)
- MYO9A (myosin IXA)
- NAP1L5 (nucleosome assembly protein 1 like 5)
- NBEA (neurobeachin)
- NELL2 (neural EGFL like 2)
- NXT2 (nuclear transport factor 2 like export factor 2)
- PCDH17 (protocadherin 17)
- PCM1 (pericentriolar material 1)
- PDIK1L (PDLIM1 interacting kinase 1 like)
- PI4KA (phosphatidylinositol 4-kinase alpha)
- PIGA (phosphatidylinositol glycan anchor biosynthesis class A)
- PIGK (phosphatidylinositol glycan anchor biosynthesis class K)
- PLXNA2 (plexin A2)
- PPARG (peroxisome proliferator activated receptor gamma)
- PPIG (peptidylprolyl isomerase G)
- PTPRK (protein tyrosine phosphatase receptor type K)
- PTPRR (protein tyrosine phosphatase receptor type R)
- PTPRZ1 (protein tyrosine phosphatase receptor type Z1)
- RABGAP1L (RAB GTPase activating protein 1 like)
- RANBP2 (RAN binding protein 2)
- RAPGEF2 (Rap guanine nucleotide exchange factor 2)
- RCAN3 (regulator of calcineurin 3)
- RCOR3 (REST corepressor 3)
- RIMS1 (regulating synaptic membrane exocytosis 1)
- RIMS2 (regulating synaptic membrane exocytosis 2)
- RLF (RLF zinc finger)
- ROBO1 (roundabout guidance receptor 1)
- SAMTOR (S-adenosylmethionine sensor upstream of mTORC1)
- SCAI (suppressor of cancer cell invasion)
- SENP6 (SUMO specific peptidase 6)
- SHE (Src homology 2 domain containing E)
- SHROOM3 (shroom family member 3)
- SIMC1 (SUMO interacting motifs containing 1)
- SLC16A1 (solute carrier family 16 member 1)
- SLC16A6 (solute carrier family 16 member 6)
- SLC19A2 (solute carrier family 19 member 2)
- SLC41A2 (solute carrier family 41 member 2)
- SLU7 (spliceosome associated SLU7)
- SMIM14 (small integral membrane protein 14)
- SORL1 (sortilin related receptor 1)
- SRSF10 (serine and arginine rich splicing factor 10)
- SRSF11 (serine and arginine rich splicing factor 11)
- STEAP4 (STEAP4 metalloreductase)
- SUSD6 (sushi domain containing 6)
- SYBU (syntabulin)
- TBCK (TBC1 domain containing kinase)
- TCAIM (T cell activation inhibitor, mitochondrial)
- TDP1 (tyrosyl-DNA phosphodiesterase 1)
- TM4SF1 (transmembrane 4 L six family member 1)
- TMPRSS3 (transmembrane serine protease 3)
- TRAPPC11 (trafficking protein particle complex subunit 11)
- TRIM2 (tripartite motif containing 2)
- TRIM9 (tripartite motif containing 9)
- TRMT1L (tRNA methyltransferase 1L)
- TSNAX (translin associated factor X)
- TSPYL4 (TSPY like 4)
- TTC7B (tetratricopeptide repeat domain 7B)
- TTLL7 (tubulin tyrosine ligase like 7)
- TVP23B (trans-golgi network vesicle protein 23 homolog B)
- UBE2E2 (ubiquitin conjugating enzyme E2 E2)
- UBLCP1 (ubiquitin like domain containing CTD phosphatase 1)
- UST (uronyl 2-sulfotransferase)
- VEGFA (vascular endothelial growth factor A)
- VIM (vimentin)
- WBP11 (WW domain binding protein 11)
- WDR47 (WD repeat domain 47)
- YTHDC2 (YTH N6-methyladenosine RNA binding protein C2)
- ZNF383 (zinc finger protein 383)
- ZUP1 (zinc finger containing ubiquitin peptidase 1)

Targets supported by HITS-CLIP, Microarrays, PAR-CLIP (10):
BRAF SLC25A25 RNF44 FBXO33 TMCC1 PITPNM3 ALMS1 AP5M1 CTNNB1 ZBTB21

Targets supported by HITS-CLIP, Microarrays, PAR-CLIP, RNA-Seq (5):
- PDGFA (platelet derived growth factor subunit A)
- CNOT6 (CCR4-NOT transcription complex subunit 6)
- TMTC3 (transmembrane O-mannosyltransferase targeting cadherins 3)
- IP6K2 (inositol hexakisphosphate kinase 2)
- EXO1 (exonuclease 1)

Targets supported by HITS-CLIP, Microarrays, PAR-CLIP, RNA-Seq, RPF-Seq (7):
EDEM3, WEE1, GMFB, GNE, SEC23B, TNKS2, MIER1

Targets supported by HITS-CLIP, Microarrays, PAR-CLIP, RNA-Seq, RPF-Seq, pSILAC (6):
FNDC3A, CAND1, PSAT1, HACD3, ANP32E, ARF4
